Organism: Schizosaccharomyces pombe
Source: PomBase single-locus phenotype annotations

Genes whose perturbation gives this phenotype (369):
- abc2: abc2delta (deletion, cell growth assay) PMID:37787768
- acl4: acl4delta (deletion, cell growth assay) PMID:37787768
- adg2: adg2delta (deletion, cell growth assay) PMID:37787768
- aga1: aga1delta (deletion, cell growth assay) PMID:37787768
- agl1: agl1delta (deletion, cell growth assay) PMID:37787768
- aly2: aly2delta (deletion, cell growth assay) PMID:37787768
- amk2: amk2delta (deletion, cell growth assay) PMID:37787768
- ani2: ani2delta (deletion, cell growth assay) PMID:37787768
- any2: any2delta (deletion, cell growth assay) PMID:37787768
- apl5: apl5delta (deletion, cell growth assay) PMID:37787768
- apl6: apl6delta (deletion, cell growth assay) PMID:37787768
- aps1 (diadenosine 5',5'''-p1,p6-hexaphosphate hydrolase Aps1): aps1delta (deletion, cell growth assay) PMID:37787768
- aps3: aps3delta (deletion, cell growth assay) PMID:37787768
- are2: are2delta (deletion, cell growth assay) PMID:37787768
- arf6: arf6delta (deletion, cell growth assay) PMID:37787768
- arg4: arg4delta (deletion, cell growth assay) PMID:37787768
- arg41: arg41delta (deletion, cell growth assay) PMID:37787768
- arg6: arg6delta (deletion, cell growth assay) PMID:37787768
- art1: art1delta (deletion, cell growth assay) PMID:37787768
- atg43: atg43delta (deletion, cell growth assay) PMID:37787768
- atg6: atg6delta (deletion, cell growth assay) PMID:37787768
- atp15: atp15delta (deletion, cell growth assay) PMID:37787768
- atp2 (F1F0 ATP synthase subunit beta): atp2delta (deletion, cell growth assay) PMID:37787768
- atp4: atp4delta (deletion, cell growth assay) PMID:37787768
- bdf1: bdf1delta (deletion, cell growth assay) PMID:37787768
- bop1: bop1delta (deletion, cell growth assay) PMID:37787768
- brl2: brl2delta (deletion, cell growth assay) PMID:37787768
- bro1: bro1delta (deletion, cell growth assay) PMID:37787768
- bst1: bst1delta (deletion, cell growth assay) PMID:37787768
- bub1: bub1delta (deletion, cell growth assay) PMID:37787768
- bud20: bud20delta (deletion, cell growth assay) PMID:37787768
- bud23 (S-adenosylmethionine-dependent methyltransferase): bud23delta (deletion, cell growth assay) PMID:37787768
- bun107: bun107delta (deletion, cell growth assay) PMID:37787768
- caf1: caf1delta (deletion, cell growth assay) PMID:37787768
- cbp3: cbp3delta (deletion, cell growth assay) PMID:37787768
- cbs2: cbs2delta (deletion, cell growth assay) PMID:37787768
- ccc2: ccc2delta (deletion, cell growth assay) PMID:37787768
- cch1: cch1delta (deletion, cell growth assay) PMID:37787768
- ccs1 (superoxide dismutase Cu chaperone Ccs1): ccs1delta (deletion, cell growth assay) PMID:37787768
- cdt2 (WD repeat protein Cdt2): cdt2delta (deletion, cell growth assay) PMID:37787768
- cig1: cig1delta (deletion, cell growth assay) PMID:37787768
- clr2: clr2delta (deletion, cell growth assay) PMID:37787768
- cox19: cox19delta (deletion, cell growth assay) PMID:37787768
- cpc2: cpc2delta (deletion, cell growth assay) PMID:37787768
- cph1: cph1delta (deletion, cell growth assay) PMID:37787768
- cpp1: cpp1delta (deletion, cell growth assay) PMID:37787768
- cps3: cps3delta (deletion, cell growth assay) PMID:37787768
- csk1: csk1delta (deletion, cell growth assay) PMID:37787768
- cti1: cti1delta (deletion, cell growth assay) PMID:37787768
- ctu1: ctu1delta (deletion, cell growth assay) PMID:37787768
- ctu2: ctu2delta (deletion, cell growth assay) PMID:37787768
- cwf21: cwf21delta (deletion, cell growth assay) PMID:37787768
- cyc1: cyc1delta (deletion, cell growth assay) PMID:37787768
- cys11: cys11delta (deletion, cell growth assay) PMID:37787768
- cyt1: cyt1delta (deletion, cell growth assay) PMID:37787768
- dbp3 (RNA-dependent ATPase DBP3): dbp3delta (deletion, cell growth assay) PMID:37787768
- dcd1 (deoxycytidylate deaminase): dcd1delta (deletion, cell growth assay) PMID:37787768
- dhx29: dhx29delta (deletion, cell growth assay) PMID:37787768
- did2 (ESCRT III complex subunit Did2): did2delta (deletion, cell growth assay) PMID:37787768
- dnm1: dnm1delta (deletion, cell growth assay) PMID:37787768
- dom34: dom34delta (deletion, cell growth assay) PMID:37787768
- dot2 (ESCRT-II subunit protein Dot2): dot2delta (deletion, cell growth assay) PMID:37787768
- dre4: dre4delta (deletion, cell growth assay) PMID:37787768
- dsc3: dsc3delta (deletion, cell growth assay) PMID:37787768
- dsc4: dsc4delta (deletion, cell growth assay) PMID:37787768
- duf89: duf89delta (deletion, cell growth assay) PMID:37787768
- eap1: eap1delta (deletion, cell growth assay) PMID:37787768
- eft201 (translation elongation factor 2 eft201): eft201delta (deletion, cell growth assay) PMID:37787768
- eif21: eif21delta (deletion, cell growth assay) PMID:37787768
- elg1: elg1delta (deletion, cell growth assay) PMID:37787768
- eno102: eno102delta (deletion, cell growth assay) PMID:37787768
- eos1: eos1delta (deletion, cell growth assay) PMID:37787768
- est1: est1delta (deletion, cell growth assay) PMID:37787768
- fhl1 (DNA-binding forkhead transcription factor for ribosomal proteins Fhl1): fhl1delta (deletion, cell growth assay) PMID:37787768
- fil1: fil1delta (deletion, cell growth assay) PMID:37787768
- fra2: fra2delta (deletion, cell growth assay) PMID:37787768
- gaf1: gaf1delta (deletion, cell growth assay) PMID:37787768
- gcn20: gcn20delta (deletion, cell growth assay) PMID:37787768
- gcs2: gcs2delta (deletion, cell growth assay) PMID:37787768
- gef3: gef3delta (deletion, cell growth assay) PMID:37787768
- gga22: gga22delta (deletion, cell growth assay) PMID:37787768
- ght5 (plasma membrane high-affinity glucose/fructose:proton symporter Ght5): ght5delta (deletion, cell growth assay) PMID:37787768
- gms1: gms1delta (deletion, cell growth assay) PMID:37787768
- gpa1: gpa1delta (deletion, cell growth assay) PMID:37787768
- gsk3: gsk3delta (deletion, cell growth assay) PMID:37787768
- gsk31: gsk31delta (deletion, cell growth assay) PMID:37787768
- hal4: hal4delta (deletion, cell growth assay) PMID:37787768
- ham1: ham1delta (deletion, cell growth assay) PMID:37787768
- hel2: rqt1delta (deletion, cell growth assay) PMID:37787768
- hem12: hem12delta (deletion, cell growth assay) PMID:37787768
- hhy1: hhy1delta (deletion, cell growth assay) PMID:37787768
- hip4: hip4delta (deletion, cell growth assay) PMID:37787768
- hnt1: hnt1delta (deletion, cell growth assay) PMID:37787768
- hpm1: hpm1delta (deletion, cell growth assay) PMID:37787768
- hrp1: hrp1delta (deletion, cell growth assay) PMID:37787768
- hse1: hse1delta (deletion, cell growth assay) PMID:37787768
- hta1: hta1delta (deletion, cell growth assay) PMID:37787768
- ice2: ice2delta (deletion, cell growth assay) PMID:37787768
- ilv6: ilv6delta (deletion, cell growth assay) PMID:37787768
- itt1: itt1delta (deletion, cell growth assay) PMID:37787768
- kgd1: kgd1delta (deletion, cell growth assay) PMID:37787768
- knd1: knd1delta (deletion, cell growth assay) PMID:37787768
- knh2: knh2delta (deletion, cell growth assay) PMID:37787768
- laf1: laf1delta (deletion, cell growth assay) PMID:37787768
- laf2: laf2delta (deletion, cell growth assay) PMID:37787768
- lat1: lat1delta (deletion, cell growth assay) PMID:37787768
- loc1: loc1delta (deletion, cell growth assay) PMID:37787768
- loz1: loz1delta (deletion, cell growth assay) PMID:37787768
- lsg1: lsg1delta (deletion, cell growth assay) PMID:37787768
- lsk1: lsk1delta (deletion, cell growth assay) PMID:37787768
- ltc1: ltc1delta (deletion, cell growth assay) PMID:37787768
- ltv1: ltv1delta (deletion, cell growth assay) PMID:37787768
- mal3 (microtubule-binding protein Mal3): mal3delta (deletion, cell growth assay) PMID:37787768
- mam1: mam1delta (deletion, cell growth assay) PMID:37787768
- mam4: mam4delta (deletion, cell growth assay) PMID:37787768
- mas5: mas5delta (deletion, cell growth assay) PMID:37787768
- med1: med1delta (deletion, cell growth assay) PMID:37787768
- med13: med13delta (deletion, cell growth assay) PMID:37787768
- mef2: gfm2delta (deletion, cell growth assay) PMID:34984977
- mep33: mep33delta (deletion, cell growth assay) PMID:37787768
- meu10: meu10delta (deletion, cell growth assay) PMID:37787768
- mfc1: mfc1delta (deletion, cell growth assay) PMID:37787768
- mga2: mga2delta (deletion, cell growth assay) PMID:37787768
- mkh1: mkh1delta (deletion, cell growth assay) PMID:37787768
- mmd1: mmd1delta (deletion, cell growth assay) PMID:37787768
- moc3: moc3delta (deletion, cell growth assay) PMID:34984977
- mpr1: mpr1delta (deletion, cell growth assay) PMID:37787768
- mrh5: mrh5delta (deletion, cell growth assay) PMID:37787768
- mrpl44: mrpl44delta (deletion, cell growth assay) PMID:37787768
- mrt4: mrt4delta (deletion, cell growth assay) PMID:37787768
- mtl16: mtl16delta (deletion, cell growth assay) PMID:37787768
- mub1: mub1delta (deletion, cell growth assay) PMID:37787768
- mug103: mug103delta (deletion, cell growth assay) PMID:37787768
- mug147: mug147delta (deletion, cell growth assay) PMID:37787768
- mug2: mug2delta (deletion, cell growth assay) PMID:37787768
- mug33: mug33delta (deletion, cell growth assay) PMID:37787768
- mug8: mug8delta (deletion, cell growth assay) PMID:37787768
- mus7: mus7delta (deletion, cell growth assay) PMID:37787768
- naa30 (NatC N-acetyltransferase complex catalytic subunit Naa30): naa30delta (deletion, cell growth assay) PMID:37787768
- naa35: naa35delta (deletion, cell growth assay) PMID:37787768
- naa38: naa38delta (deletion, cell growth assay) PMID:37787768
- nab3: nab3delta (deletion, cell growth assay) PMID:37787768
- ndk1: ndk1delta (deletion, cell growth assay) PMID:37787768
- new14: new14delta (deletion, cell growth assay) PMID:37787768
- nhm1 (m7G(5')pppN diphosphatase): nhm1delta (deletion, cell growth assay) PMID:37787768
- nmd5: nmd5delta (deletion, cell growth assay) PMID:37787768
- nmt1: nmt1delta (deletion, cell growth assay) PMID:37787768
- not11: not11delta (deletion, cell growth assay) PMID:37787768
- npr2: npr2delta (deletion, cell growth assay) PMID:37787768
- nse5: nse5delta (deletion, cell growth assay) PMID:37787768
- nto1: nto1delta (deletion, cell growth assay) PMID:37787768
- ntp1 (alpha,alpha-trehalase Ntp1): ntp1delta (deletion, cell growth assay) PMID:37787768
- nup60: nup60delta (deletion, cell growth assay) PMID:37787768
- nup61: nup61delta (deletion, cell growth assay) PMID:37787768
- omh1: omh1delta (deletion, cell growth assay) PMID:37787768
- omt3: omt3+ (wild_type, Overexpression, cell growth assay) PMID:34984977
- pck2: pck2delta (deletion, cell growth assay) PMID:37787768
- pek1: pek1delta (deletion, cell growth assay) PMID:37787768
- pet801: pet801delta (deletion, cell growth assay) PMID:37787768
- pex14: pex14delta (deletion, cell growth assay) PMID:37787768
- pfa3: pfa3delta (deletion, cell growth assay) PMID:37787768
- pho2: pho2delta (deletion, cell growth assay) PMID:37787768
- pho7: pho7delta (deletion, cell growth assay) PMID:37787768
- pho84: pho84delta (deletion, cell growth assay) PMID:37787768
- pku80: pku80delta (deletion, cell growth assay) PMID:37787768
- plb1: plb1delta (deletion, cell growth assay) PMID:34984977; plb1delta (deletion, cell growth assay) PMID:37787768
- pmk1: pmk1delta (deletion, cell growth assay) PMID:37787768
- pnc1: pnc1delta (deletion, cell growth assay) PMID:37787768
- pnk1: pnk1delta (deletion, cell growth assay) PMID:37787768
- pof15 (F-box protein): pof15delta (deletion, cell growth assay) PMID:37787768
- ppi1: ppi1delta (deletion, cell growth assay) PMID:37787768
- ppk16: ppk16delta (deletion, cell growth assay) PMID:37787768
- prl12 (ncRNA): prl12+ (wild_type, Overexpression, cell growth assay) PMID:34984977
- prl26 (ncRNA): prl26+ (wild_type, Overexpression, cell growth assay) PMID:34984977
- pro1: pro1delta (deletion, cell growth assay) PMID:37787768
- prp17: prp17delta (deletion, cell growth assay) PMID:37787768
- prz1 (calcineurin-responsive transcription factor Prz1): prz1delta (deletion, cell growth assay) PMID:37787768
- ptc2: ptc2delta (deletion, cell growth assay) PMID:37787768
- ptc3: ptc3delta (deletion, cell growth assay) PMID:37787768
- ptf2: ptf2delta (deletion, cell growth assay) PMID:37787768
- ptn1: ptn1delta (deletion, cell growth assay) PMID:37787768
- puf4: puf4delta (deletion, cell growth assay) PMID:37787768
- pus3: pus3delta (deletion, cell growth assay) PMID:37787768
- pwi1: pwi1delta (deletion, cell growth assay) PMID:37787768
- pzh1: pzh1delta (deletion, cell growth assay) PMID:37787768
- qcr2: qcr2delta (deletion, cell growth assay) PMID:37787768
- rad1: rad1delta (deletion, cell growth assay) PMID:37787768
- rad2: rad2delta (deletion, cell growth assay) PMID:37787768
- raf2: raf2delta (deletion, cell growth assay) PMID:37787768
- rbd2 (rhomboid protease Rbd2): rbd2delta (deletion, cell growth assay) PMID:37787768
- rdl2: rdl2delta (deletion, cell growth assay) PMID:37787768
- reb1: reb1delta (deletion, cell growth assay) PMID:37787768
- rec14 (Ski complex WD repeat subunit Ski8): rec14delta (deletion, cell growth assay) PMID:37787768
- rec15: rec15delta (deletion, cell growth assay) PMID:37787768
- red1: red1delta (deletion, cell growth assay) PMID:37787768
- rei1: rei1delta (deletion, cell growth assay) PMID:37787768
- rer1: rer1delta (deletion, cell growth assay) PMID:37787768
- rex4: rex4delta (deletion, cell growth assay) PMID:37787768
- rho2: rho2delta (deletion, cell growth assay) PMID:34984977; rho2delta (deletion, cell growth assay) PMID:37787768
- rhp42: rhp42delta (deletion, cell growth assay) PMID:37787768
- rkr1: rkr1delta (deletion, cell growth assay) PMID:37787768
- rlp1: rlp1delta (deletion, cell growth assay) PMID:37787768
- rnh202: rnh202delta (deletion, cell growth assay) PMID:37787768
- rox3: rox3delta (deletion, cell growth assay) PMID:37787768
- rpa12: rpa12delta (deletion, cell growth assay) PMID:37787768
- rpa34: rpa34delta (deletion, cell growth assay) PMID:37787768
- rpl1002: rpl1002delta (deletion, cell growth assay) PMID:37787768
- rpl1201: rpl1201delta (deletion, cell growth assay) PMID:37787768
- rpl1502: rpl1502delta (deletion, cell growth assay) PMID:37787768
- rpl1701: rpl1701delta (deletion, cell growth assay) PMID:37787768
- rpl1702: rpl1702delta (deletion, cell growth assay) PMID:37787768
- rpl2002: rpl2002delta (deletion, cell growth assay) PMID:37787768
- rpl2301: rpl2301delta (deletion, cell growth assay) PMID:37787768
- rpl2401: rpl2401delta (deletion, cell growth assay) PMID:37787768
- rpl26: rpl26delta (deletion, cell growth assay) PMID:37787768
- rpl2702: rpl2702delta (deletion, cell growth assay) PMID:37787768
- rpl2801: rpl2801delta (deletion, cell growth assay) PMID:37787768
- rpl3002: rpl3002delta (deletion, cell growth assay) PMID:37787768
- rpl302: rpl302delta (deletion, cell growth assay) PMID:37787768
- rpl35A02: rpl35A02delta (deletion, cell growth assay) PMID:37787768
- rpl3702: rpl3702delta (deletion, cell growth assay) PMID:37787768
- rpl3802 (60S ribosomal protein eL38): rpl3802delta (deletion, cell growth assay) PMID:37787768
- rpl39: rpl39delta (deletion, cell growth assay) PMID:37787768
- rpl4302: rpl4302delta (deletion, cell growth assay) PMID:37787768
- rps001: rps001delta (deletion, cell growth assay) PMID:37787768
- rps002: rps002delta (deletion, cell growth assay) PMID:37787768
- rps101: rps101delta (deletion, cell growth assay) PMID:37787768
- rps1101: rps1101delta (deletion, cell growth assay) PMID:37787768
- rps1102: rps1102delta (deletion, cell growth assay) PMID:37787768
- rps1401: rps1401delta (deletion, cell growth assay) PMID:37787768
- rps1502 (40S ribosomal protein uS19): rps1502delta (deletion, cell growth assay) PMID:37787768
- rps1701: rps1701delta (deletion, cell growth assay) PMID:37787768
- rps1902: rps1902delta (deletion, cell growth assay) PMID:37787768
- rps2202: rps2202delta (deletion, cell growth assay) PMID:37787768
- rps2401: rps2401delta (deletion, cell growth assay) PMID:37787768
- rps2502 (40S ribosomal protein eS25): rps2502delta (deletion, cell growth assay) PMID:37787768
- rps2601: rps2601delta (deletion, cell growth assay) PMID:37787768
- rps2802 (40S ribosomal protein eS28): rps2802delta (deletion, cell growth assay) PMID:37787768
- rps401: rps401delta (deletion, cell growth assay) PMID:37787768
- rps402: rps402delta (deletion, cell growth assay) PMID:37787768
- rps403: rps403delta (deletion, cell growth assay) PMID:37787768
- rps502: rps502delta (deletion, cell growth assay) PMID:37787768
- rps801 (40S ribosomal protein eS8): rps801delta (deletion, cell growth assay) PMID:37787768
- rqt2: rqt2delta (deletion, cell growth assay) PMID:37787768
- rqt3 (CUE domain-containing protein Cue3): rqt3delta (deletion, cell growth assay) PMID:37787768
- rqt4: rqt4delta (deletion, cell growth assay) PMID:37787768
- rrp1 (ATP-dependent DNA helicase): rrp1delta (deletion, cell growth assay) PMID:37787768
- rrp2: rrp2delta (deletion, cell growth assay) PMID:37787768
- rtc3: rtc3delta (deletion, cell growth assay) PMID:37787768
- sck1: sck1delta (deletion, cell growth assay) PMID:37787768
- sck2: sck2delta (deletion, cell growth assay) PMID:37787768
- sds23: sds23delta (deletion, cell growth assay) PMID:37787768
- sft1: sft1delta (deletion, cell growth assay) PMID:37787768
- sgf11: sgf11delta (deletion, cell growth assay) PMID:37787768
- shd1: shd1delta (deletion, cell growth assay) PMID:37787768
- shu1 (protein Shu1): shu1delta (deletion, cell growth assay) PMID:37787768
- sim3: sim3delta (deletion, cell growth assay) PMID:37787768
- sin1 (MAP kinase-interacting protein Sin1): sin1delta (deletion, cell growth assay) PMID:37787768
- ski2: ski2delta (deletion, cell growth assay) PMID:37787768
- ski3: ski3delta (deletion, cell growth assay) PMID:37787768
- slx9 (ribosome biogenesis protein): slx9delta (deletion, cell growth assay) PMID:37787768
- smp4: smp4delta (deletion, cell growth assay) PMID:37787768
- snt1: snt1delta (deletion, cell growth assay) PMID:37787768
- snx3: snx3delta (deletion, cell growth assay) PMID:37787768
- sod2 (manganese superoxide dismutase): sod2delta (deletion, cell growth assay) PMID:37787768
- spn1: spn1delta (deletion, cell growth assay) PMID:37787768
- SPOM_SPAC10F6.14C: SPAC10F6.14cdelta (deletion, cell growth assay) PMID:34984977
- SPOM_SPAC15A10.06: nhx1delta (deletion, cell growth assay) PMID:37787768
- SPOM_SPAC16E8.13 (ubiquitin-protein ligase E3): SPAC16E8.13delta (deletion, cell growth assay) PMID:37787768
- SPOM_SPAC17A2.07C: SPAC17A2.07cdelta (deletion, cell growth assay) PMID:37787768
- SPOM_SPAC1805.16C: SPAC1805.16cdelta (deletion, cell growth assay) PMID:37787768
- SPOM_SPAC18B11.11: SPAC18B11.11delta (deletion, cell growth assay) PMID:37787768
- SPOM_SPAC20G4.09: SPAC20G4.09delta (deletion, cell growth assay) PMID:37787768
- SPOM_SPAC22G7.03: SPAC22G7.03delta (deletion, cell growth assay) PMID:37787768
- SPOM_SPAC22H10.08 (uncharacterized protein): SPAC22H10.08delta (deletion, cell growth assay) PMID:37787768
- SPOM_SPAC27E2.11C: SPAC27E2.11cdelta (deletion, cell growth assay) PMID:37787768
- SPOM_SPAC2C4.09: SPAC2C4.09delta (deletion, cell growth assay) PMID:37787768
- SPOM_SPAC2E12.03C (vacuolar basic amino acid transmembrane transporter): SPAC2E12.03cdelta (deletion, cell growth assay) PMID:37787768
- SPOM_SPAC2E1P3.01: SPAC2E1P3.01delta (deletion, cell growth assay) PMID:37787768
- SPOM_SPAC323.04: SPAC323.04delta (deletion, cell growth assay) PMID:37787768
- SPOM_SPAC323.07C: SPAC323.07cdelta (deletion, cell growth assay) PMID:37787768
- SPOM_SPAC3C7.04: SPAC3C7.04delta (deletion, cell growth assay) PMID:37787768
- SPOM_SPAC3H1.08C (uncharacterized protein): SPAC3H1.08cdelta (deletion, cell growth assay) PMID:34984977
- SPOM_SPAC458.02C (mRNP complex protein): SPAC458.02cdelta (deletion, cell growth assay) PMID:37787768
- SPOM_SPAC607.02C: SPAC607.02cdelta (deletion, cell growth assay) PMID:37787768
- SPOM_SPAC694.02: SPAC694.02delta (deletion, cell growth assay) PMID:34984977; SPAC694.02delta (deletion, cell growth assay) PMID:37787768
- SPOM_SPAC6F6.11C: SPAC6F6.11cdelta (deletion, cell growth assay) PMID:37787768
- SPOM_SPAC750.06C: SPAC750.06cdelta (deletion, cell growth assay) PMID:37787768
- SPOM_SPAC7D4.12C: SPAC7D4.12cdelta (deletion, cell growth assay) PMID:37787768
- SPOM_SPAC823.09C: SPAC823.09cdelta (deletion, cell growth assay) PMID:37787768
- SPOM_SPAC9.07C (GTPase Rbg1): SPAC9.07cdelta (deletion, cell growth assay) PMID:37787768
- SPOM_SPBC1105.01: SPBC1105.01delta (deletion, cell growth assay) PMID:37787768
- SPOM_SPBC119.16C: den11delta (deletion, cell growth assay) PMID:37787768
- SPOM_SPBC15C4.04C: SPBC15C4.04cdelta (deletion, cell growth assay) PMID:37787768
- SPOM_SPBC1604.04: SPBC1604.04delta (deletion, cell growth assay) PMID:37787768
- SPOM_SPBC16C6.01C: SPBC16C6.01cdelta (deletion, cell growth assay) PMID:37787768
- SPOM_SPBC16G5.06: SPBC16G5.06delta (deletion, cell growth assay) PMID:37787768
- SPOM_SPBC16H5.14C: SPBC16H5.14cdelta (deletion, cell growth assay) PMID:34984977; SPBC16H5.14cdelta (deletion, cell growth assay) PMID:37787768
- SPOM_SPBC17A3.08: SPBC17A3.08delta (deletion, cell growth assay) PMID:37787768
- SPOM_SPBC18E5.10: SPBC18E5.10delta (deletion, cell growth assay) PMID:37787768
- SPOM_SPBC1A4.04: SPBC1A4.04delta (deletion, cell growth assay) PMID:37787768
- SPOM_SPBC27B12.07: SPBC27B12.07delta (deletion, cell growth assay) PMID:37787768
- SPOM_SPBC3E7.07C: SPBC3E7.07cdelta (deletion, cell growth assay) PMID:37787768
- SPOM_SPBC4.06: SPBC4.06delta (deletion, cell growth assay) PMID:37787768
- SPOM_SPBC776.06C: SPBC776.06cdelta (deletion, cell growth assay) PMID:37787768
- SPOM_SPBC83.16C: SPBC83.16cdelta (deletion, cell growth assay) PMID:37787768
- SPOM_SPBPB2B2.14C (uncharacterized protein): SPBPB2B2.14cdelta (deletion, cell growth assay) PMID:37787768
- SPOM_SPBPB7E8.02 (PSP1 family protein): SPBPB7E8.02delta (deletion, cell growth assay) PMID:37787768
- SPOM_SPCC162.03: SPCC162.03delta (deletion, cell growth assay) PMID:37787768
- SPOM_SPCC191.10: SPCC191.10delta (deletion, cell growth assay) PMID:37787768
- SPOM_SPCC24B10.18: SPCC24B10.18delta (deletion, cell growth assay) PMID:37787768
- SPOM_SPCC594.02C: SPCC594.02cdelta (deletion, cell growth assay) PMID:37787768
- SPOM_SPCC63.06: wdr89delta (deletion, cell growth assay) PMID:34984977
- SPOM_SPCC757.04 (transcription factor): SPCC757.04delta (deletion, cell growth assay) PMID:37787768
- SPOM_SPCC794.15: SPCC794.15delta (deletion, cell growth assay) PMID:37787768
- SPOM_SPCC965.10: SPCC965.10delta (deletion, cell growth assay) PMID:37787768
- SPOM_SPCP20C8.01C: SPCP20C8.01cdelta (deletion, cell growth assay) PMID:37787768
- SPOM_SPNCRNA.1234: SPNCRNA.1234delta (deletion, cell growth assay) PMID:34984977
- SPOM_SPNCRNA.1361: SPNCRNA.1361+ (wild_type, Overexpression, cell growth assay) PMID:34984977
- SPOM_SPNCRNA.284: SPNCRNA.284+ (wild_type, Overexpression, cell growth assay) PMID:34984977
- SPOM_SPNCRNA.31: SPNCRNA.31+ (wild_type, Overexpression, cell growth assay) PMID:34984977
- SPOM_SPNCRNA.377: SPNCRNA.377+ (wild_type, Overexpression, cell growth assay) PMID:34984977
- SPOM_SPNCRNA.628: SPNCRNA.628+ (wild_type, Overexpression, cell growth assay) PMID:34984977
- SPOM_SPNCRNA.941: SPNCRNA.941(145-922) (partial_nucleotide_deletion, Overexpression, cell growth assay) PMID:34984977
- sre2: sre2delta (deletion, cell growth assay) PMID:37787768
- srs2: srs2delta (deletion, cell growth assay) PMID:37787768
- ssp2: ssp2delta (deletion, cell growth assay) PMID:37787768
- sst6 (ESCRT I complex subunit Vps23): sst6delta (deletion, cell growth assay) PMID:37787768
- svf2: svf2delta (deletion, cell growth assay) PMID:37787768
- swc5: swc5delta (deletion, cell growth assay) PMID:37787768
- swt1: swt1delta (deletion, cell growth assay) PMID:37787768
- tef103: tef103delta (deletion, cell growth assay) PMID:37787768
- tho3 (THO complex subunit Tho3): tho3delta (deletion, cell growth assay) PMID:37787768
- tif452: tif452delta (deletion, cell growth assay) PMID:37787768
- tim13: tim13delta (deletion, cell growth assay) PMID:37787768
- tim15: zim17delta (deletion, cell growth assay) PMID:37787768
- tma20: tma20delta (deletion, cell growth assay) PMID:37787768
- tma22: tma22delta (deletion, cell growth assay) PMID:37787768
- tmf1: tmf1delta (deletion, cell growth assay) PMID:37787768
- tpp1: tpp1delta (deletion, cell growth assay) PMID:34984977; tpp1delta (deletion, cell growth assay) PMID:37787768
- tpr1: tpr1delta (deletion, cell growth assay) PMID:37787768
- trm401: trm401delta (deletion, cell growth assay) PMID:37787768
- trm61: trm61delta (deletion, cell growth assay) PMID:37787768
- trm8: trm8delta (deletion, cell growth assay) PMID:37787768; trm8delta (deletion, cell growth assay) PMID:38295128
- trm82: trm82delta (deletion, cell growth assay) PMID:37787768
- trm9: trm9delta (deletion, cell growth assay) PMID:37787768
- trp1322: trp1322delta (deletion, cell growth assay) PMID:37787768
- tsc1: tsc1delta (deletion, cell growth assay) PMID:37787768
- tsc2 (Rheb GAP, tuberin Tsc2): tsc2delta (deletion, cell growth assay) PMID:37787768
- tsr401: tsr401delta (deletion, cell growth assay) PMID:37787768
- tum1: tum1delta (deletion, cell growth assay) PMID:37787768
- uba42: uba42delta (deletion, cell growth assay) PMID:37787768
- ubc6: ubc6delta (deletion, cell growth assay) PMID:37787768
- ubp16: ubp16delta (deletion, cell growth assay) PMID:37787768
- ubp8: ubp8delta (deletion, cell growth assay) PMID:37787768
- ubx4: ubx4delta (deletion, cell growth assay) PMID:37787768
- utp16: utp16delta (deletion, cell growth assay) PMID:37787768
- utr4: utr4delta (deletion, cell growth assay) PMID:37787768
- vac7: vac7delta (deletion, cell growth assay) PMID:37787768
- vps1: vps1delta (deletion, cell growth assay) PMID:37787768
- vps11: vps11delta (deletion, cell growth assay) PMID:37787768
- vps28: vps28delta (deletion, cell growth assay) PMID:37787768
- vps36: vps36delta (deletion, cell growth assay) PMID:37787768
- wdr7: wdr7delta (deletion, cell growth assay) PMID:34984977
- yam8: yam8delta (deletion, cell growth assay) PMID:37787768
- yfh7: yfh7delta (deletion, cell growth assay) PMID:37787768
- ymr1: ymr1delta (deletion, cell growth assay) PMID:37787768
- yos9: yos9delta (deletion, cell growth assay) PMID:37787768
- zhf1: zhf1delta (deletion, cell growth assay) PMID:37787768

Phenotype: resistance to amitrole
An increased chemical resistance phenotype observed in the vegetative growth phase of the life cycle in which cells grow in the presence of a higher concentration of amitrole than normal.
Identifier: FYPO:0009030
Synonyms: resistance to amitrole during vegetative growth; resistant to amitrole
Parent terms: is a increased resistance to chemical during vegetative growth
